# Class I HDAC complexes

Organism: Homo sapiens
Source: HGNC gene groups

HDAC1, 2 and 3 form the catalytic subunit of multiprotein complexes to mediate gene transcription although HDAC8 is fully active in isolation. HDAC1 and HDAC2 form the catalytic core of multiple corepressor complexes, including NuRD (nucleosome remodeling and deacetylase), Sin3 (switch intensive 3) CoREST (corepressor of RE1-silencing transcription) and MiDAC (mitotic deacetylase), while HDAC3 forms the key component of the SMRT/NCoR (silencing mediator of retinoic acid and thyroid hormone receptors/nuclear receptor corepressor) complex. As part of these complexes, the HDACs become maximally activated and are targeted to specific regions of chromatin. References: PMID:35803024, PMID:40966515, PMID:21049000, PMID:33266366.

NuRD complex subunits (15):
CDK2AP1, CHD3, CHD4, CHD5, GATAD2A, GATAD2B, HDAC1, HDAC2, MBD2, MBD3, MTA1, MTA2, MTA3, RBBP4, RBBP7

SIN3 histone deacetylase complex subunits (10):
- HDAC1 (histone deacetylase 1)
- HDAC2 (histone deacetylase 2)
- RBBP4 (RB binding protein 4, chromatin remodeling factor)
- RBBP7 (RB binding protein 7, chromatin remodeling factor)
- SAP18 (Sin3A associated protein 18)
- SAP30 (Sin3A associated protein 30)
- SAP30L (SAP30 like)
- SIN3A (SIN3 transcription regulator family member A)
- SIN3B (SIN3 transcription regulator family member B)
- SUDS3 (SIN3A corepressor complex component SDS3)

CoREST complex subunits (8):
- HDAC2 (histone deacetylase 2)
- RCOR1 (REST corepressor 1)
- HDAC1 (histone deacetylase 1)
- KDM1A (lysine demethylase 1A)
- HMG20B (high mobility group 20B)
- RCOR3 (REST corepressor 3)
- RCOR2 (REST corepressor 2)
- PHF21A (PHD finger protein 21A)

NCoR/SMRT transcriptional repression complex subunits (8):
NCOR1, HDAC7, HDAC3, GPS2, TBL1XR1, NCOR2, TBL1X, HDAC4

MiDAC complex subunits (4):
DNTTIP1, MIDEAS, HDAC2, HDAC1

MIER complex subunits (7):
MIER2 C1QBP BAHD1 HDAC2 MIER3 MIER1 HDAC1

RERE complex subunits (3):
RERE, HDAC2, HDAC1

Identifier: HGNC group 2102
Child terms with annotated genes: NuRD complex subunits (15); SIN3 histone deacetylase complex subunits (10); CoREST complex subunits (8); NCoR/SMRT transcriptional repression complex subunits (8); MiDAC complex subunits (4); MIER complex subunits (7); RERE complex subunits (3)
